# UGCCUAA

Organism: Rattus norvegicus
Source: miEAA, miRBase Seed family mature

microRNAs (1):
- rno-miR-3566
